GO term: high-density lipoprotein particle receptor activity
Species: Gallus gallus
Database: Gene Ontology annotations
Description: Combining with a high-density lipoprotein particle and delivering the high-density lipoprotein into the cell via endocytosis.
Identifier: GO:0070506
Synonyms: HDL receptor; high-density lipoprotein receptor activity
Parent terms: is a lipoprotein particle receptor activity
Aspect: molecular function
Evidence codes: IBA biological aspect of ancestor; IEA electronic annotation

Genes annotated directly (2):
- ILDR1 (immunoglobulin like domain containing receptor 1): enables, IBA
- SCARB1 (scavenger receptor class B member 1): enables, IEA
